Gene list: TG(20:3(5Z,8Z,11Z)/18:1(11Z)/22:2(13Z,16Z))
Species: Homo sapiens
Database: Harmonizome dataset HMDB Metabolites of Enzymes
Link: http://www.hmdb.ca/metabolites/HMDB51039
Set type: metabolite
Association: protein-metabolite associations by manual literature curation
Measurement: association by literature curation

Genes (34):
- APOA4 (apolipoprotein A4)
- CPT1B (carnitine palmitoyltransferase 1B)
- CEL (carboxyl ester lipase)
- MOGAT2 (monoacylglycerol O-acyltransferase 2)
- LIPC (lipase C, hepatic type)
- LIPE (lipase E, hormone sensitive type)
- MOGAT3 (monoacylglycerol O-acyltransferase 3)
- P4HB (prolyl 4-hydroxylase subunit beta)
- PNLIP (pancreatic lipase)
- MOGAT1 (monoacylglycerol O-acyltransferase 1)
- CES1 (carboxylesterase 1)
- APOA1 (apolipoprotein A1)
- APOC3 (apolipoprotein C3)
- CPT2 (carnitine palmitoyltransferase 2)
- CETP (cholesteryl ester transfer protein)
- PNPLA3 (patatin like domain 3, 1-acylglycerol-3-phosphate O-acyltransferase)
- MGLL (monoglyceride lipase)
- LIPA (lipase A, lysosomal acid type)
- CD36 (CD36 molecule (CD36 blood group))
- MTTP (microsomal triglyceride transfer protein)
- LIPF (lipase F, gastric type)
- LPL (lipoprotein lipase)
- LIPG (lipase G, endothelial type)
- PLB1 (phospholipase B1)
- APOE (apolipoprotein E)
- PNPLA4 (patatin like domain 4, phospholipase and triacylglycerol lipase)
- SLC27A1 (solute carrier family 27 member 1)
- APOA5 (apolipoprotein A5)
- PNLIPRP2 (pancreatic lipase related protein 2 (gene/pseudogene))
- DGAT1 (diacylglycerol O-acyltransferase 1)
- DGAT2 (diacylglycerol O-acyltransferase 2)
- APOB (apolipoprotein B)
- PNLIPRP1 (pancreatic lipase related protein 1)
- CPT1A (carnitine palmitoyltransferase 1A)
